Transcription factor: ZFHX2 (zinc finger homeobox 2)
Species: Homo sapiens
Database: ChEA3, Enrichr query co-occurrence library
Content: the 300 genes that most often appear with the factor in gene lists submitted for enrichment analysis

Co-occurring genes (299):
CACNA1A, PXDN, CHD6, HHAT, NCOA3, EGR1, CDKN1A, BHLHE40, PTP4A3, HOOK2, MRTFA, NAV2, CELSR1, PLXNA2, TNS1, GSE1, IRS2, ANK1, NAV1, ZFHX3, LRIG1, KDM6B, PDPK1, TNRC18, ZMIZ1,
SYNPO, DUSP6, DUSP4, NCOR2, FOS, ANK3, DDIT4, AUTS2, NFASC, HOOK1, ZMYND8, SORL1, ARID5B, PBX1, DPYSL2, TRAF3, CTDSP2, ZNF462, SBK1, PLPPR3, CKB, BCL6, IGFBP5, FLNB, ID3,
PCDH1, PLEKHA6, SMIM29, CELSR3, SHANK2, CCND1, ABCA3, CCND2, AURKB, NR4A2, SRGAP3, C1D, TENM4, SOX4, PLEC, SIPA1L3, TXNIP, NFIX, BACH2, AHDC1, MTSS1, LPAR1, PCLO, SH3PXD2A, FZD9,
SGK1, NFIB, NR4A1, JUN, ENC1, SORBS1, BTG2, ATF3, AGO2, VEGFA, BCL11B, RREB1, SRCAP, NEDD4L, ETV5, FOSL2, FANCA, FRY, TEAD1, KALRN, IGF1R, CHD7, CADM1, NFIC, TSC22D1,
JARID2, IQGAP2, RAP1GAP2, FADS1, RHOB, NOL3, GDF15, CADPS2, BCL9L, RNASE12, MAPT, DUSP12, KLF9, DLEC1, PHLDA1, SATB1, AGRN, DOT1L, ID2, ZFP36L1, PKN1, MCF2L, EGR3, PRKCSH, NELL2,
PLXNB1, CASZ1, SPEN, ADGRG1, KIF26B, ABCA2, KCNC3, CAMK2B, FGFR1, ADGRL1, CYFIP2, ULK1, ZBTB20, SLC43A2, PMEPA1, HIVEP3, FRAS1, NRP1, DUSP5, FN1, CELSR2, RERE, ABCA1, COL4A2, CORO2B,
SRGAP1, MEF2D, PRNP, EPAS1, MAP1B, VGF, BSN, TRPS1, GADD45G, ITM2C, AHNAK, KIAA1217, BCL11A, DST, NFIA, SRCIN1, KLF4, COBL, PTCH1, KIT, GPRC5B, PGAP3, NECTIN1, RARA, FRMD4A,
KIF5C, PITPNM2, PDE2A, NR1D1, HECA, HSPG2, SIK1, DAPK1, FOXO1, CXXC1, MICAL3, SORBS2, APEX1, PLPP3, TINAGL1, NUP210, TRIM2, HIPK2, CIC, UNC5B, DOCK4, SPATA13, GATD3, ARID1A, HYAL1,
EGR2, SERPINB8, ATP2B4, CHEK2, FGFR2, SLC7A8, NRXN2, SULF2, NFATC2, ANK2, KIF5A, MAML3, NPPC, HSPB1, CACNA1H, EPHA4, VSIG2, TTYH3, NDRG1, SYT7, IGSF3, EGLN3, SMAD7, CITED2, KAT6B,
MEIS2, KLF2, JPH4, PIGU, AKAP12, WWC1, DAB2IP, PREX1, BCL9, FOXP1, SOX5, FOXO3, LGALS12, MIDN, TUBB2B, KHSRP, CACNA1C, DNMT3A, FBXO32, ID1, FSCN1, PRR12, SYNE1, HIVEP2, TNS3,
RFX3, JUNB, RUNX1T1, COL4A1, TCF7L2, GLI2, SLC6A6, ABTB3, PIK3R1, ROBO1, CCN2, SLC2A1, ATP1B1, GADD45A, SMAD3, TRIO, ABAT, ADCY1, TSPOAP1, NR4A3, MLF2, NEURL1, POLR1G, LAMA5, CLSTN3,
LENG8, FOSB, NHSL1, SOCS2, SOX11, ZHX2, EFNA2, NOTCH1, TET2, NFAT5, TNRC6C, WNK2, DPYSL3, ONECUT2, SETD1B, RUSC2, ITPR2, PIK3C2B, CHAC1, PTPRU, PRUNE2, GADD45B, SHANK1, KLF10
